bZIP68 (AT1G32150) (part 3 of 3)
Arabidopsis thaliana, AGRIS AtRegNet

DAP-seq targets, PMID 27203113, continued:
AT5G49690, AT5G49700, AT5G49710, AT5G49920, AT5G49950, AT5G50140, AT5G50150, AT5G50175, AT5G50220, AT5G50360, AT5G50361, AT5G50460, AT5G50801, AT5G50860, AT5G50880, AT5G50910, AT5G51000, AT5G51010, AT5G51110, AT5G51150, AT5G51170, AT5G51220, AT5G51250, AT5G51270, AT5G51300,
AT5G51390, AT5G51490, AT5G51500, AT5G51560, AT5G51650, AT5G51670, AT5G51770, AT5G51800, AT5G51812, AT5G51830, AT5G51880, AT5G51930, AT5G52070, AT5G52150, AT5G52160, AT5G52180, AT5G52280, AT5G52410, AT5G52420, AT5G52430, AT5G52547, AT5G52760, AT5G52850, AT5G52880, AT5G52890,
AT5G52960, AT5G52980, AT5G53010, AT5G53048, AT5G53050, AT5G53135, AT5G53220, AT5G53260, AT5G53270, AT5G53330, AT5G53490, AT5G53500, AT5G53588, AT5G53590, AT5G53635, AT5G53820, AT5G53840, AT5G53910, AT5G54210, AT5G54300, AT5G54450, AT5G54460, AT5G54530, AT5G54540, AT5G54585,
AT5G54700, AT5G54760, AT5G54860, AT5G55040, AT5G55045, AT5G55100, AT5G55135, AT5G55180, AT5G55220, AT5G55330, AT5G55360, AT5G55430, AT5G55440, AT5G55507, AT5G55560, AT5G55565, AT5G55580, AT5G55640, AT5G55660, AT5G55750, AT5G55893, AT5G55950, AT5G55970, AT5G56100, AT5G56120,
AT5G56190, AT5G56310, AT5G56367, AT5G56530, AT5G56880, AT5G56975, AT5G57070, AT5G57100, AT5G57181, AT5G57230, AT5G57310, AT5G57340, AT5G57345, AT5G57391, AT5G57510, AT5G57610, AT5G57655, AT5G57700, AT5G57750, AT5G57770, AT5G57785, AT5G57790, AT5G57820, AT5G57890, AT5G57950,
AT5G58090, AT5G58160, AT5G58200, AT5G58280, AT5G58300, AT5G58400, AT5G58530, AT5G58570, AT5G58575, AT5G58620, AT5G58720, AT5G58750, AT5G58800, AT5G58900, AT5G58930, AT5G59070, AT5G59080, AT5G59210, AT5G59230, AT5G59250, AT5G59260, AT5G59330, AT5G59480, AT5G59680, AT5G59740,
AT5G59760, AT5G59930, AT5G59940, AT5G59960, AT5G59970, AT5G59990, AT5G60160, AT5G60170, AT5G60190, AT5G60250, AT5G60260, AT5G60630, AT5G60680, AT5G60710, AT5G60760, AT5G61100, AT5G61120, AT5G61140, AT5G61190, AT5G61200, AT5G61510, AT5G61530, AT5G61670, AT5G61820, AT5G61970,
AT5G61990, AT5G61997, AT5G62360, AT5G62420, AT5G62620, AT5G62760, AT5G62770, AT5G62800, AT5G62865, AT5G62890, AT5G62900, AT5G63080, AT5G63085, AT5G63130, AT5G63168, AT5G63180, AT5G63190, AT5G63270, AT5G63300, AT5G63350, AT5G63380, AT5G63500, AT5G63520, AT5G63620, AT5G63640,
AT5G63700, AT5G63740, AT5G63820, AT5G63941, AT5G63960, AT5G64170, AT5G64180, AT5G64220, AT5G64230, AT5G64250, AT5G64430, AT5G64541, AT5G64710, AT5G64735, AT5G64780, AT5G64850, AT5G64880, AT5G64910, AT5G64970, AT5G64980, AT5G65100, AT5G65120, AT5G65130, AT5G65166, AT5G65170,
AT5G65180, AT5G65205, AT5G65250, AT5G65260, AT5G65290, AT5G65300, AT5G65305, AT5G65320, AT5G65360, AT5G65370, AT5G65440, AT5G65500, AT5G65540, AT5G65590, AT5G65600, AT5G65900, AT5G65920, AT5G65925, AT5G65960, AT5G65990, AT5G66005, AT5G66050, AT5G66052, AT5G66053, AT5G66120,
AT5G66180, AT5G66330, AT5G66480, AT5G66580, AT5G66590, AT5G66607, AT5G66650, AT5G66660, AT5G66740, AT5G66770, AT5G66780, AT5G66800, AT5G66810, AT5G66940, AT5G66985, AT5G67020, AT5G67140, AT5G67290, AT5G67410, AT5G67411, AT5G67430, AT5G67455, AT5G67460, AT5G67620, AT5G67640,
AT5MAT, ATAF1, ATAF2, ATATH8, ATB' BETA, ATBCAT-5, ATBETAFRUCT4, ATBFRUCT1, ATCAD4, AtCaN2, ATCES1, ATCHX13, ATCSA-1, ATCSLA09, ATCTH, ATE1, ATERDJ3A, ATERDJ3B, ATG12A, ATG13, ATG18B, ATG8E, ATG8G, ATGSTF13, ATH13,
ATHB13, ATK3, ATK5, ATL2, ATL3, ATL43, ATL5, ATL6, ATL63, ATL8, ATL9, AtLEA4-1, ATLIG4, ATLP-1, ATM, ATMAK3, ATMS1, AtMT4a, AtMT4b, ATP-PRT2, ATPC1, ATPMEPCRC, ATPP2-B3, ATR, ATR2,
AtRZ-1b, AtRZ-1c, ATS1, ATS3, AtS40-3, ATS9, ATSAC1, ATSDI1, ATSPO11-1, ATSUV3, ATSYP24, ATTPPA, ATTPS6, AtVEX1, ATX2, AUF1, AUF2, AUG2, AUG6, AUR2, AUR3, AVA-P1, AVA-P4, AXR3, AXS2,
AZG1, BAG1, BAG2, BAG3, BAG7, BAK1, BAM1, BAM2, BAM3, BAM4, BAM7, BAN, BAP1, BAS1, BASL, BAT1, BBD1, BBX10, BBX14, BBX15, BBX21, BBX27, BBX28, BBX29, BBX30,
BBX31, BBX32, BCA4, BCAT-2, BCDH BETA1, BCE2, BCS1, BEE1, BEH1, BEH2, BEH3, BEH4, BEL1, BEN1, BES1, BETA-OHASE 1, BETA-OHASE 2, BETA-TIP, BETAG4, BG1, BGAL10, BGAL12, BGAL4, BGAL9, BGLU16,
BGLU17, BGLU27, BGLU28, BGLU33, BGLU43, BGLU44, bHLH071, bHLH093, BHLH100, BHLH32, bHLH38, BI1, BIG, BIM1, BIM2, BIO1, BIP1, BIP2, BIP3, BKI1, BLH2, BLH4, BLI, BLOS2, BME3,
BMY3, BNQ2, BOA, BON1, BON2, BON3, BOR4, BOR5, BPM6, BPS1, BRCA2(IV), BRCA2B, BRG1, BRG2, BRG3, BRH1, BRI1, BRK1, BRM, BRU6, BRX, BRX-LIKE3, BRXL4, BS1, BSK1,
BSK3, BSL2, BSL3, BT1, BT2, BT5, BTI1, BTI2, BTI3, BTS, BUB3.1, BUD2, BUG22, BXL2, BXL3, bZIP, bZIP16, BZIP25, BZIP27, bZIP43, bZIP44, bZIP5, BZIP53, bZIP6, BZIP60,
BZO2H3, BZR1, c-NAD-MDH1, CA2, CAB1, CAB2, CAB3, CAC1, CAD5, CAF1a, CAK1AT, CALS1, CALS5, CAM2, CAM3, CAMBP25, Cand1, Cand7, CAO, CAP1, CaS, CAS1, CAT2, CAT6, CAT8,
CAX3, CAX4, CAX7, CAX9, CBF1, CBF2, CBF4, CBL, CBL10, CBSX3, CBSX4, CBSX5, CCA1, CCB3, CCD7, CCD8, CCoAOMT1, CCR1, CCR2, CCR4, CDC48B, CDF1, CDF2, CDF3, CDKD1;3,
CDPK1, CDPK6, CDS5, CDT1A, CDT1B, CEF, CEJ1, CER9, CESA1, CESA10, CGLD27, CH1, CHAL, CHAT, CHI, CHIA, ChiC, CHR17, CHR4, CHR40, CHX15, CHX17, CHX24, CHY1, CIA2,
CID10, CID11, CID12, CID6, CID9, CIL, CINV1, CIP1, CIPK1, CIPK12, CIPK13, CIPK15, CIPK16, CIPK19, CIPK20, CIPK22, CIPK23, CIPK7, CIPK9, ckl10, ckl4, CKL6, CKX2, CKX3, CKX4,
CKX5, CKX6, CKX7, CLA1, CLC-A, CLC-B, CLC-E, CLE40, CLE42, CLS, CLT3, CLV3, CM1, CML11, CMPG1, CNGC15, CNGC3, CNGC4, CNGC7, CNI1, CNX1, CNX3, CO, COBL11, COBL2,
COBL6, COL1, COL3, COL4, COL5, COL9, COP1, COPT2, COR15A, COR15B, COR27, COR314-TM2, COR413-PM1, COR413-PM2, COR413IM1, COR47, CP1, CP12-1, CP29, CPA, CPC, CPI1, CPK1, CPK18, CPK20,
CPK30, CPL2, CPL3, CPN20, Cpn60beta2, Cpn60beta3, CPSRP54, CPT, cPT5, cPT6, cPT9, CPUORF47, CPZ, CRA1, CRD1, CRF1, CRF10, CRF2, CRF3, CRF4, CRF6, CRK13, CRK14, CRK3, CRL,
CRN, CRR21, CRR22, CRR3, CRR41, CRSH, CRT1a, CRT1b, CRU2, CRU3, CRY3, CS26, CSD1, CSDP1, CSI1, CSLA02, CSLD1, CSLD4, CSLD5, CSN5B, CSN6A, CSP3, CSTF77, CSY3, CTR1,
CuAO1, CUC3, CW9, CWINV5, CXE17, CYCB2;3, CYCD3;1, CYCD3;3, CYCD4;1, CYCJ18, CYCP1;1, CYCP2;1, cycp3;1, CYCP3;2, CYCP4;1, CYP51G2, CYP702A7P, CYP702A8, CYP704A1, CYP706A7, CYP707A3, CYP710A1, CYP710A4, CYP715A1, CYP71A15,
CYP71A16, CYP71A21, CYP71B34, CYP76C5, CYP76C8P, CYP77B1, CYP78A10, CYP78A5, CYP78A7, CYP78A8, CYP78A9, CYP79A3P, CYP79A4P, CYP79C1, CYP79F2, CYP81D11, CYP81D4, CYP81D6, CYP81D8, CYP81F3, CYP81F4, CYP81H1, CYP82F1, CYP83A1, CYP86A1,
CYP86A2, CYP86A4, CYP86A7, CYP86A8, CYP86C2, CYP86C3, CYP89A2, CYP89A9, CYP94B1, CYP94B3, CYP94C1, CYP96A11, CYP96A12, CYP97A3, CYP97B3, CYSA, CYTC-2, CZF1, D27, DAA1, DAD1, DAD2, DAL1, DAR7, DAU2,
DAW1, DAYSLEEPER, DAZ1, DCAF1, DCP2, DDB2, DDF1, ddf2, DDL, DEAR2, DEG4, DEG7, DEG9, DELTA-TIP, DELTA-VPE, DER1, DET2, DEX1, DFB, DFD, DFL1, DFR, DGAT3, DGD1, DGK1,
DGK2, DGK7, DGR1, DGR2, DHAR3, DHDPS1, DHDPS2, DIC2, DIC3, DIM1A, DIN10, DIN4, DIP2, DIS2, DiT1, DJ1A, DJ1B, DJ1C, DL1E, DMC1, DME, DMR6, DNF, dNK, DOF1,
DOF2.4, DOF4.7, DOF6, DOG1, DOX1, DPA4, DPBF2, DPE1, DPE2, DRD1, DREB1A, DREB2A, DREB2B, DREB2C, DRG1, DRP4B, DRT112, DSEL, DSI-1VOC, DSS1(I), DTA2, DUF6, DUF7, DUO3, DVL21,
DWF4, DWF5, DXPS1, E1 ALPHA, E13L3, EB1B, EBP, EBS5, EC1.2, EC1.5, ECA4, ECHID, ECIP1, ECP63, ECS1, ECT6, ECT8, EDA12, EDA31, EDA36, EDA39, EDA6, EDA8, EDL3, EDR2,
EDS1, EDS16, EFS, EICBP.B, EIF2 ALPHA, EIF3G1, EIF4A-2, EIF4B2, eIF6B, EIN2, EIN3, ELC, ELF3, ELF4-L1, ELF7, ELF9, ELIP2, ELO3, ELP2, EM1, EMB1135, emb1703, EMB1968, EMB2247, EMB2279,
emb2411, EMB2421, emb2444, EMB25, EMB269, emb2734, emb2738, EMB2766, EMB2770, EMB3012, EMB3101, EMB3120, EMB3126, EMB3147, EMB975, EMF1, ENDO2, ENDO5, ENODL1, ENODL11, ENODL17, ENODL19, ENODL8, ENODL9, ENT4,
EP3, EPC1, EPR1, EPS1, ERD10, ERD14, ERD15, ERD2, ERD6, ERD9, ERF-1, ERF10, ERF11, ERF12, ERF13, ERF15, ERF2, ERF4, ERF5, ERF53, ERF6, ERF8, ERF9, ERL1, ERMO2,
ERO1, ERS, ERS2, ESC, ESK1, ESP1, ETC1, ETFBETA, ETFQO, ETG1, ETP1, EX1, EXGT-A3, EXL2, EXL3, EXL4, EXL7, EXLA1, EXLA3, EXLB1, EXO, EXO70A1, EXO70D3, EXO70H3, EXP3,
EXPA14, EXPA16, EXPA2, EXPA4, EXPA8, EXPA9, EXPB3, F8H, FAB1C, FAD3, FAD6, FAH1, FAO3, FAP1, FAR5, FAR8, FBA1, FBA5, FBA7, FBH3, FBL17, FBP, FBS1, FBS3, FBW2,
FC2, FCA, FD, FD1, FD4, FDH, FED A, FEI1, FEI2, FER1, FER2, FER3, FER4, FEZ, FH6, FHY1, FIB, FIE, FIM1, FIP2, FKBP13, FKF1, FLA1, FLA11, FLA18,
FLA2, FLA3, FLA9, FLC, FLK, FLP1, FLR1, FMA, FMO, FMO GS-OX1, FMO GS-OX3, FMO GS-OX4, FOP1, FP3, FPF1, FPS2, FQR1, FRA8, FRB1, FRO1, FRO2, FRO3, FRS10, FRS11, FRUCT5,
FSD1, FTIP1, FTM1, ftsh3, ftsh7, FTSH8, ftsh9, FUM1, FUM2, FUS12, FUS5, FUS9, FUT3, FUT4, FUT6, G2484-1, G3Pp4, G4, GA1, GA20OX1, GA20OX2, GA2OX4, GA3OX2, GA3OX3, GAD,
GAD5, GAE1, GAE6, GAI, GALS2, GALS3, GAMMA CA3, GAMMA CAL1, GAMMA CAL2, GAMMA-H2AX, GAMMA-TIP, GAMMA-VPE, GAMT2, GAPCP-1, GAPCP-2, GASA3, GAT1_2.1, GATA13, GATA19, GATA2, GATA20, GATA4, GATA5, GATA7, GATA9,
GATB, GATL2, GATL3, GATL6, GATL7, GAUT12, GAUT6, GAUT7, GB1, GBF1, GBF2, GBF3, GBSS1, GCL1, GCN2, GCT, GDH2, GDPD2, GDPD4, GDU3, GDU4, GEA6, GGP1, GGPS4, GGR,
GGT1, GGT4, GH3.1, GH3.3, GH9A1, GH9A3, GH9A4, GH9B1, GH9B16, GH9B8, GH9C2, GHR1, GI, GIK, GL2, GLCAK, GLDP1, GLIP2, GLIP3, GLIP4, GLK2, GLN1;5, GLP5, GLR2.3, GLR2.4,
GLR2.8, GLR3.6, GLT1, GLX1, GLYI4, GLYI7, GMD1, GMI1, GN, GNL1, GolS1, GolS10, GolS2, GolS3, GolS6, GORK, GPAT5, GPAT6, GPAT7, GPRI1, GPT, GPX5, GPX6, GPX8, GR-RBP1,
GR-RBP2, GR1, GRF3, GRF5, GRF8, GRF9, GRP2, GRP23, GRP2B, GRP5, GRP9, GRXS13, GSL04, GSL1, GSTF12, GSTF2, GSTF3, GSTF6, GSTF9, GSTL3, GSTU19, GSTU9, GSTZ2, GT18, GT2,
GTE2, GTE3, GTE6, GTE7, GTE8, GTL1, GTR1, GulLO2, GulLO5, GulLO6, GulLO7, GUN5, GUT1, GUT15, GXM2, GXMT1, GYRB2, H2AXA, HA1, HA11, HA2, HA3, HAB1, HAE, HAG1,
HAI1, HAI2, HAL3A, HAM2, HAM3, HAOX1, HAT14, HAT2, HAT22, HB-12, HB-2, HB-7, HB16, HB17, HB18, HB21, HB22, HB24, HB25, HB28, HB4, HB40, HB51, HB53, HBP1,
HCA2, HCEF1, HCF107, HCF109, HCF136, HCF244, HD2B, HDG10, HDG11, HDG12, HDG2, HDG3, HDG8, HDG9, HEC1, HEC3, HEMA2, HEMA3, HEME1, HEME2, HEN1, HEXO3, HGO, HHP2, HHP3,
HIPP21, HIPP22, HIR2, HIRA, HIS1-3, HIT3, HK1, HK5, HLS1, HMA2, HMA3, HMGA, HMGB2, HMGB3, HMGB4, HMGB6, HMGS, HMT3, HO3, HOG1, HON4, HON5, HOS3-1, HPA1, HPR,
HRD, Hrd1B, HSA32, HSC70-1, HSF4, HSFA1E, HSFA3, HSFA6B, HSFA7A, HSFA8, HSFB2A, HSFB3, HSFB4, HSFC1, HSL1, HSL2, HSP1, HSP101, HSP17.4, HSP17.6II, Hsp70-2, HSP93-III, HST, HTA12, HTA13,
HTA7, HTB11, HTB2, HTB9, HTH, HUB2, HVA22B, HVA22D, HVA22E, HVA22K, HWI1, HXK1, HXK3, HY2, HYH, HYR1, IAA16, IAA18, IAA19, IAA20, IAA30, IAA33, IAA7, IAGLU, IAMT1,
IBH1, IBM1, IBR3, IBR5, ICK1, ICL, ICME-LIKE2, ICS2, IDD1, IDD11, IDD12, IDD5, IDH-IV, IDL2, IDL3, IKU1, ILA, ILL6, ILP1, ILR2, IMK2, IMPA-1, IMPA-4, IMPA-6, INT1,
INT3, IPK1, IPMI2, IPT1, IPT3, IPT4, IPT5, IPT8, iqd15, IQD18, IQD22, iqd32, IQD5, IRE1A, IREG3, IRX14, IRX14-L, IRX15, IRX15-L, IRX9-L, ISA1, ITPK1, IWS1, JAC1, JAR1,
JAZ1, JAZ3, JKD, JMJ14, JMJ18, JMT, JP630, KAB1, KAI2, KAK, KAN2, KAT2, KCO2, KCO5, KCR1, KCR2, KCS1, KCS2, KCS3, KCS5, KCS6, KEA4, KEA5, KEG, KEU,
KICP-02, KIN1, KIN10, KIN2, KINESIN-12B, KING1, KLCR2, KMS2, KNAT3, KNAT4, KNAT7, KP1, KT1, KT2/3, KTF1, KUOX1, KUP5, KUP6, KUP7, LAC1, LAC10, LAC8, LACS7, LACS8, LAP3,
LAP6, LARP1a, LAS, LATE, LBA1, LBD1, LBD11, LBD16, LBD18, LBD29, LBD31, LBD37, LBD38, LBD4, LBD40, LBD41, LBD42, LBO1, LCR16, LCR25, LCR29, LCR32, LCR5, LCR60, LCR71,
LCR8, LCV2, LCV3, LEA, LEA14, LEA18, LEA3, LEA4-5, LEA7, LEC2, LEJ2, LFY, LGT8, LGT9, LHB1B1, LHCA1, LHCA2, LHCA3, LHCA4, Lhca5, Lhca6, LHCB2.1, LHCB2.2, LHCB2.3, LHCB4.1,
LHCB4.2, LHCB4.3, LHCB5, LHCB6, LHT1, LHT7, LHY, LIF2, LINC1, LINC4, LIS, LNG1, LOB, LOG7, LOH2, LON2, LON4, LOX1, LOX3, LOX5, LPA1, LPA3, LPPepsilon1, LPPgamma, LPR1,
LPR2, LRL1, LRL2, LRP1, LRS1, LRX1, LSF1, LSH1, LSH3, LSH5, LSH6, LSM3A, LSM6A, LSU3, LTI30, LTI65, LTI78, LTP12, LTP3, LTP4, LTPG2, LUP1, LUP2, LURE1.3, LURP1,
LYK4, LYK5, M10, MAD1, MAF3, MAF4, MAKR1, MAKR6, MAN6, MAN7, MAP18, MAPKKK13, MAPKKK14, MAPKKK15, MAPKKK16, MAPKKK17, MAPKKK18, MAPKKK20, MAPKKK5, MAX2, MBD4, MBD7, MBD9, MBF1C, MC4,
MC9, MCA2, MCCA, MCD1, MCM10, MCM4, MCM6, MCT1, MDAR1, MDO1, MED21, MEE13, MEE16, MEE18, MEE23, MEE31, MEE53, MEE62, MEE67, MEE69, MEF7, MENG, MES8, MES9, MGDC,
MGH3, MGL, MGT7, MHK, MIOX1, MIOX2, MIOX4, MIPS1, MIPS3, MIR157b, MIR158a, MIR158b, MIR159a, MIR165a, MIR168a, MIR168b, MIR169g, MIR172a, MIR172b, MIR2111b, MIR319b, MIR405a, MIR405d, MIR406, MIR408,
MIR776, MIR777, MIR825, MIR832, MIR839, MIR842, MIR845a, MIR850, MIR852, MIR858a, MIZ1, MKK10, MKK5, MKP1, ML1, ML4, MLH3, MLP-300B, MLP328, MLP329, MMP, MNS2, MO1, MP, MPC,
MPK15, MPK17, MPK20, MPK5, MPK7, MPPBETA, MRH1, MRH6, MRL1, MRN1, MRPL11, MS5, MSD1, MSH4, MSL2, MSL5, MSRB1, MSS1, MT2B, MTACP-1, MTHSC70-2, MTM1, MTP11, MUG4, MUG6,
MUG8, MUR1, MUR3, MVD1, MYB10, MYB102, MYB105, MYB107, MYB108, MYB109, MYB11, MYB110, MYB112, MYB116, MYB117, MYB119, MYB12, MYB122, MYB15, MYB19, MYB2, MYB22, MYB31, MYB33, MYB34,
MYB41, MYB43, MYB46, MYB47, MYB51, MYB52, MYB56, MYB58, MYB61, MYB62, MYB65, MYB67, MYB70, MYB73, MYB74, MYB77, MYB78, MYB79, MYB82, MYB85, MYB86, MYB9, MYB94, MYB97, MYB99,
MYBC1, MYBL2, MYBR1, MYC2, NAC004, NAC007, NAC012, NAC019, NAC023, NAC024, NAC025, NAC032, NAC045, NAC046, NAC047, NAC053, NAC057, NAC058, NAC062, NAC066, NAC069, NAC073, NAC076, NAC089, NAC090,
NAC096, NAC099, NAC1, NAC102, NAC105, NAC2, NAC3, NAD-ME2, NADK2, NADP-ME1, NADP-ME3, NAGK, NAM, NAMT1, NAP, NAP7, NAPRT2, NAS1, NAS2, NAT8, NBS1, NCED3, NCED6, NCED9, NCRK,
NDA1, NDB2, NDB3, NDF5, NdhL, NdhO, NEF1, NEK1, NEK2, NEK6, NERD, NET1A, NET1D, NET3A, NET3C, NF-YA1, NF-YA3, NF-YA8, NF-YA9, NF-YB11, NF-YB13, NF-YB2, NF-YB3, NF-YB5, NF-YB6,
NF-YC11, NF-YC2, NF-YC9, NFC5, NFD6, NFS1, NFU1, NFXL1, NFXL2, NGA1, NGA2, NGA3, NHD1, NHL3, NHX2, NHX3, NIA1, NIG, NIG1, NIH, NIMIN-2, NIMIN1, NIP1;2, NIP7;1, NIT1,
NIT4, NLM1, NLP7, NMD3, NMT2, NodGS, NOL, NPC1, NPC6, NPR1, NPR3, NPY3, NRAMP3, NRAMP4, NRB4, NRPA1, NRPB1, NRPB4, NRPB9B, NRPE7, NRS/ER, NRT1.5, NRT2.2, NRT2.3, NRT2.4,
NRT2.6, NRT2:1, NS1, NSH3, NSI, NST-K1, NST1, NTF2A, NTL8, NTMC2T2.1, NTMC2T5.1, NTMC2T6.2, NTT, NTT1, NUC-L1, NUDT11, NUDT16, NUDT18, NUDT21, NUDT24, NUDT8, NUDX14, NUDX19, NUDX25, NUFIP,
NUP1, NUP155, NYC1, NYE1, OBE1, OBP1, OBP3, OBP4, OCP3, OCT2, OCT3, OCT5, OCT6, OFP10, OFP12, OFP14, OFP16, OFP18, OFP6, OLEO1, OPR3, OPT3, OPT7, ORA59, ORG1,
ORP1C, ORP2B, ORP4A, ORP4C, ORTHL, OS9, OSB3, OST1, OTLD1, OTP81, OTP84, OXA1, OXP1, OXS2, OZF2, P1R1, P1R3, p24beta2, p24delta5, P4H2, P58IPK, P5CS1, P5CS2, PA200, PAA2,
PAB3, PAB4, PAB5, PAB6, PABN1, PAD4, PAHX, PAL4, PANK1, PANK2, PAO2, PAO3, PAO5, PAP14, PAP16, PAP20, PAP8, PAP9, PAPP2C, PAPS2, PAR1, PARC6, PARVUS, PBS2, PC1,
PCK1, PCK2, PCL1, PCR1, PCR2, PDC2, PDF2, PDH-E1 BETA, PDIL1-1, PDIL1-3, PDIL2-2, PDIL2-3, PDLP4, PDLP6, PDLP7, PDS1, PDS3, PDV1, PDX1.2, PEI1, PEL1, PEN1, PEN2, PEN3, PEPC1,
PER1, PERK10, PERK13, PERK14, PERK2, PETE1, PEX11B, PEX11D, PEX12, PEX19-2, PEX22, PFA-DSP1, PFA-DSP3, PFK2, PFK3, PFK6, PFT1, PG2, PGA4, PGAZAT, PGIP2, PGL1, PGM, PGP1, PGR5-LIKE A,
PGR7, PGSIP5, PGSIP8, PHB5, PHI-1, PHO1;H1, PHO2, PHOT1, Phox2, Phox3, PHR1, PHS1, PHS2, PHT1;4, PHT1;5, PHT1;8, PHT1;9, PHT3;2, PHT4;2, PHV, PHYLLO, PI, PI-4KBETA1, PI4K GAMMA 4, PI4K GAMMA 7,
PID, PID2, PIF4, PIF7, PIL5, PIL6, PIMT2, PIN1, PIN3, PIN4, PIP1;4, PIP1A, PIP1B, PIP2A, PIP3, PIP5K2, PIP5K3, PIP5K6, PIPK10, PIRL1, PIRL4, PIRL8, PIRL9, PKP-BETA1, PKR2,
PLA-I{beta]2, PLA-I{gamma}1, PLAT1, PLAT2, PLC4, PLDBETA2, PLDP2, PLL2, PLL3, PLL4, PLL5, PLP3b, PLP6, PLP9, PLPB, PLT2, PMAT1, PMAT2, PMDH1, PME2, PME3, PME38, PME61, PMEPCRF, PMR6,
PMSR3, PMT5, PnsL1, PnsL2, POD1, POLA2, POP1, POP2, POR C, PORB, PP2-A11, PP2-A13, PP2-A15, PP2-B15, PP2A, PP2CG1, PPa1, PPC2, PPCK1, PPCK2, PPD1, PPDK, pPLAIIIbeta, PPOX, PQL3,
PR-1-LIKE, PR4, PRA1.A3, PRA1.B3, PRA1.B6, PRA1.F1, PRA1.G2, PRA8, PREP1, PRF5, PRIN2, PRK, PRK1, PRL1, PRMT11, PRMT4A, PRMT7, PRN, PROPEP1, PROPEP4, PRP40A, PRP40B, PRR1, PRR3, PRR5,
PRR9, PRS, PRS2, PRXR1, PS1, PS2, PSAE-1, PSAE-2, PSAF, PSAG, PSAH-1, PSAH2, PSAK, PSAL, PSAN, PSAO, PSAT, PSB27, PSB28, PSB29, PSBO1, PSBO2, PSBP-1, PSBP-2, PSBQ-2,
PSBQA, PSBR, PSBTN, PSBW, PSBX, PSD3, PSEUDOSRKA, PSI-P, PSK4, PSRP5, PSY1, PTAC12, PTAC13, PTAC16, PTAC2, PTAC5, PTB1, PTF1, PTI1-4, PTL, PTR4, PUB12, PUB18, PUB19, PUB24,
PUB29, PUB9, PUM11, PUM16, PUM17, PUM19, PUM20, PUM21, PUM5, PUP14, PUP19, PUP4, PUR2, PYE, PYL10, PYL12, PYL4, PYL6, PYL7, QKY, QQS, QRT1, QRT2, QWRF7, RAB18,
RAB1A, RAB1C, RAB28, RAB8C, RABA1i, RABA2c, RABA2D, RABA4a, RABA4E, RABB1a, RABG1, RABG3c, RABG3E, RAD23C, RAD4, RAD5, RAD50, RALF23, RALFL17, RALFL19, RALFL22, RALFL33, RALFL34, RAN2, RANGAP1,
RAP, RAP2.1, RAP2.4, RAP2.6, Rap2.6L, RAP2.9, RAV1, RAX2, RBCS1A, RBCS3B, RBL14, RBL3, RBOHA, RBOHD, RBP31, RBP47B, RBR1, RCA, RCAR1, RCAR3, RCD1, RCY1, RD20, RD21A, RD22,
RD26, RD28, RDM1, RDUF2, RE2, RECA2, REN1, REP, REV1, RFC1, RFC3, RFR1, RGA1, RGF6, RGL1, RGP1, RGP2, RH1, RH20, RHA1, RHA1A, RHA1B, RHA2B, RHA3A, RHA3B,
RHC1A, RHD1, RHD2, RHD6, RHF2A, RHL41, RHM1, RHS12, RHS13, RIBA2, RIC1, RIC3, RIN13, RIN4, RING, RIP4, RIPK, RKL1, RKP, RLK, RLK4, RLP1, RLP14, RLP16, RLP20,
RLP21, RLP22, RLP23, RLP26, RLP38, RLP56, RMA1, RMA2, RMI1, RNEE/G, RNL, ROC3, ROC5, ROC7, ROH1, ROPGEF1, ROPGEF6, ROS3, ROT3, RPA70C, RPE, RPL23AA, RPL27, RPN10, RPP5,
RPS2, RPT1A, RR18, RRP41L, RRTF1, RS31a, RSH3, RSL1, RSZ21, RTFL12, RTFL14, RTFL15, RTFL16, RTFL17, RTFL18, RTFL2, RTFL6, RTFL8, RTNLB13, RUG2, RUG3, RUP1, RUS4, RVE1, RVE2,
RWA2, RXW8, SAC3A, SAC8, SAC9, SAD2, SAG20, SAG29, SAH7, SAM-2, SAM1, SAMC1, SAMDC, SAMTL, SAP, SAP10, SAR1, SAR1B, SARA1A, SARD1, SAT32, SAUL1, SAUR21, SBE2.1, SBH1,
SBH2, SBP1, SBPASE, SBT1.3, SBT4.12, SBT4.13, SCAMP2, SCAR4, SCE1, SCI1, SCL14, SCL8, SCO1, SCO3, scpl16, scpl20, scpl25, scpl31, scpl37, scpl39, scpl46, scpl47, scpl48, SCPL49, SCRL1,
SD2-5, SDC, SDF2, SDG11, SDG14, SDG4, SDH2-1, SDH2-3, SDP6, SDR2, SDR3, SDR5, SEC, SEC10, SEC22, SEC3B, SEC61 BETA, SEF, SEN1, SEOR1, SEP2, SETH6, SEX1, SEX4, SFH12,
SFR2, SGR2, SGR9, SGS3, SHA1, SHD, SHL1, SHM4, SHN1, SHN3, SHOC1, SHOT1, SHR, SHT, SHV3, SHY2, SIB1, SIB2, SIEL, SIG4, SIGA, SIM, SIP1, SIP2, SIP3,
SIP4, SIR, SIRANBP, SK13, SK18, SK19, SK20, SK21, SK32, SKIP1, SKIP16, SKIP2, SKOR, SKP2A, SKP2B, sks13, sks15, sks18, SKU5, SLAH1, SLD1, SLK1, SLK2, SLY1, SMAP2,
smB, SMC2, SMG7, SMO1-2, SMT2, SMZ, SNL1, SNRK2-8, SNRK2.3, SOB3, SOBIR1, SOL1, SOM, SOS3, SOT17, SP1L2, SPA4, SPD1, SPDS2, SPHK1, SPHK2, SPI, SPK1, SPL, SPL7,
SPL8, SPP, SPPA, SPPL4, SPS3F, SPT1, SPT16, SPX1, SQE6, SQP1, SR1, SR45a, SRC2, SRF2, SRF3, SRFR1, SRG3, SRS, SRS4, SRS5, SRS7, SS1, SS3, SSI2, SSP4b,
ST4A, ST4B, STE1, STH, STO, STP1, STP12, STP2, STR18, STRS2, STY1, STY17, STY2, STY46, STY8, STZ, SUC1, SUC2, SUC5, SUE4, SUFE2, SULTR1;1, SULTR1;2, SULTR3;1, SULTR4;1,
SURF1, SUS1, SUT2, SUV2, SUVH9, SUVR4, SVL4, SVL5, SVR3, SWEET10, SWEET14, SWEET6, SWEET8, SWI1, SWP, SYCO ARATH, SYN2, SYN4, SYP122, SYP21, SYP23, SYP43, SYP73, SYTD, TAF11b,
TAF14, TAF6B, TAF8, TAPX, TAT7, TBL1, TBL10, TBL2, TBL22, TBL27, TBL36, TBL41, TBL42, TBL9, TBP1, TBP2, TCH3, TCP-1, TCP10, TCP11, TCP12, TCP15, TCP17, TCP4, TCP5,
TCP9, TCX2, TDT, TED3, TES, TET12, TET13, TET14, TET15, TET2, TET3, TET4, TET5, TET9, TGA10, TGA3, TGA9, TGH, TH1, TH7, THA1, THAS1, THH1, THI2.2, THIC,
TIC, TIC110, TIC21, Tic62, TIL, TIM10, TIM44-2, TIM50, TIM9, TIN1, TIP3;1, TIP4;1, TIR1, TK1b, TKL, TLP-3, TLP18.3, TLP9, TMAC2, TMT1, TMT3, TOC1, TOC132, TOE2, TOE3,
TOM1, TOM2A, TOM3, TOP3A, TOR1, TPC1, TPK2, TPL, TPP, TPPB, TPPD, TPPE, TPPF, TPPG, TPPH, TPR15, TPR2, TPR7, TPR9, TPS11, TPS5, TPS7, TPX1, TRE1, TRFL1,
TRFL2, TRFL3, TRFL4, TRFL6, TRFL9, TRM11, TRM25, TRM33, TRM34, TRM5, TRM6, TROL, TRP1, TRX-M4, TS1, TSD2, TSPO, TT10, TT4, TT7, TT8, TTG2, TTL, TTL1, TTL3,
TTL4, TUA2, TUA4, TUB7, Tudor1, Tudor2, TZP, UBC10, UBC11, UBC16, UBC17, UBC20, UBC25, UBC32, UBC36, UBC5, UBC6, UBP13, UBP15, UBP2, UBP21, UBP22, UBP23, UBP4, UBQ10,
UBQ11, UCH1, UCN, UCNL, UCP5, UGD2, UGE1, UGP1, UGP3, UGT71B5, UGT71B8, UGT71C1, UGT71C2, UGT71C3, UGT71C4, UGT72B3, UGT72E1, UGT72E2, UGT72E3, UGT73B4, UGT73B5, UGT73C6, UGT73D1, UGT74D1, UGT75B1,
UGT75B2, UGT78D1, UGT78D2, UGT78D3, UGT84A1, UGT84A2, UGT85A1, UGT85A2, UGT85A3, UGT85A4, UGT87A2, UKL3, UMAMIT11, UMAMIT13, UMAMIT17, UMAMIT19, UMAMIT20, UMAMIT22, UMAMIT26, UMAMIT28, UMAMIT29, UMAMIT31, UMAMIT45, UMAMIT46, UMAMIT47,
UMAMIT8, UMAMIT9, UNE10, UNE11, UNE15, UNE17, UNE5, UP6, UPF3, UPL4, UPL6, UPM1, URED, USPL1, UTR1, UTR3, UTR6, UVR3, UVR8, UXS3, UXS4, UXS5, VAB1, VAD1, VAG2,
VAMP712, VCR, VEL1, VGDH2, VHA-A2, VHA-E2, VHP2;2, VIK, VIM1, VIP5, VND7, VPS28-2, VPS41, VPS54, VRN5, VSR3, VSR4, VTE5, VTI1B, WAG1, WAG2, WAKL4, WAT1, WAVE5, WAVH1,
WAVH2, WDR55, WEB1, WES1, WIN1, WIN2, WIP1, WIP2, WIP3, WNK1, WNK3, WNK4, WNK6, WOL, WOX1, WOX13, WOX4, WOX5, WPP3, WRI1, WRI4, WRKY11, WRKY14, WRKY17, WRKY2,
WRKY23, WRKY27, WRKY28, WRKY3, WRKY35, WRKY36, WRKY39, WRKY4, WRKY47, WRKY48, WRKY51, WRKY53, WRKY54, WRKY57, WRKY60, WRKY65, WRKY69, WRKY8, WRKY9, WRR4, WSD1, WUS, XBAT33, XBAT35, XCP2,
XERO1, XI-I, XIB, XIC, XIH, XIK, XIP1, XLG2, XND1, XRCC4, XSP1, XT1, XT2, XTH10, XTH11, XTH15, XTH28, XTH33, XTH6, XTH7, XTH9, XXT3, XXT4, XXT5, YCF37,
YDA, YLMG2, YLS2, YLS5, YSL2, YSL5, YSL6, YSL7, YUC1, YUC10, YUC2, YUC3, YUC4, YUC5, YUC6, YUC8, YUC9, ZAT, ZAT6, ZEU1, ZF1, ZF2, ZF3, ZFHD1, ZFN2,
ZFP4, ZFP5, ZFP6, ZFP8, ZFWD1, ZIFL2, ZIP10, ZIP2, ZIP5, ZIP6, ZIP7, ZKT, ZPR1, ZR3, ZW9, ZYP1b
